Transcription factor: DUXA (double homeobox A)
Species: Homo sapiens
Database: ChEA3 tissue library, urinary
Content: genes co-expressed with the factor in samples of this tissue

Co-expressed genes (300):
AC064853.3, RP1-217P22.2, ETF1P2, C2orf92, TRAPPC2, GTF2IP11, OR9A3P, ZNF548, P2RX5-TAX1BP3, MTO1, SLC19A4P, LRCH3, AC093166.2, UFD1, RP11-62C3.8, PSMG4, MRNIP, RP11-753G20.2, A1BG, SRMP2, RBM48, CIROZ, IL12RB1, AGO3, C3orf62,
ZNF557, OR51E2, AC063976.7, ZNF383, MYO18A, RP13-130D24.1, LINC02210, ADGRD2, GP6, ZNF674, GPR37L1, PTGES3L, MED28, RP11-687F6.4, RP11-226E21.4, TMEM236, ATP6V0A2, DFFB, MTCO2P19, HAMP, ZC3H12D, RP11-166O4.4, IGHVII-23-1, RBM28, MTPAP,
GRK7, ABHD1, ASZ1, ASB18, XPNPEP3, VPS53, PIGL, CCL22, IARS2P1, CTD-2026D20.3, CFAP107, LRRC37A5P, ZNF765, IL40, TMEM41B, TCEANC2, RP11-58E21.1, RP11-44F14.1, TBC1D27P, KCNA7, FRRS1L, AMD1P4, ZNF891, PMCHL1, TOR1AIP2,
CIDECP1, LRIG2, RP11-849H4.2, ZNF70, TNFRSF13C, UQCRHL, ZNF490, DDX43P1, AP006285.1, AP006285.2, PRR27, RP11-95J11.1, BCAS4, MTRF1, SCLY, SMIM31, C5AR2, SFT2D3, ZBTB8B, RPL10AP1, SIGLEC10, ZNF587, KIN, RP11-586D19.1, BMS1P1,
RP11-58A11.2, GNAI3, DNAAF6, RP11-444E17.6, DMC1, C2orf81, SLC11A1, RP11-430G17.1, MED17, F2RL3, ZSCAN22, FCAR, STKLD1, SLC35E3, AC025335.1, FDPSP3, NKAP, CRLF3, SNX29P2, HINFP, ZNF483, LRRD1, METTL22, ANKRD61, SLC25A16,
RP11-46D6.5, ZNF445, MOGAT3, TAF8, GK5, TAS2R4, MRRF, TRIM72, RP11-395P16.1, ARL5C, RP11-503N18.5, LY9, CEACAM8, HAUS3, HYPK, ZNF549, SLC60A2, SPATA31C1, FAM221A, ZNF430, SCAI, CENATAC, OR7D2, GLRA1, SAR1B,
CYP2B7P, CTD-2568A17.1, UBE2CP1, AC010287.1, GEMIN6, ZNF345, ARIH2, ZBTB25, MDM4, MAPKAPK5, ZNF713, BEND2, ZNF431, AP4S1, FBXL20, RAD51D, LLNLF-187D8.1, CHST6, PAAF1, NCBP3, GPATCH2L, MPV17L, CD300LD, ZNF793, CSF2RA,
CERS5, TGIF2P1, RP11-762H8.2, FLJ42102, IZUMO2, ZNF774, USP29, NOL9, MPLKIP, EXOSC6, PCSK7, CIMIP5, CCR4, RP11-77H9.1, ZNF382, CCDC27, LETM2, IL12RB2, ZNF556, GFOD2, CHST12, ZNF570, GFI1B, ART3, CYP1A2,
ZNF829, GPN2, SCAND2P, ZNF264, ST3GAL2, TCEANC, RPAIN, CNR2, ANKLE2, NPAP1P3, ZNF619, HUS1, DAND5, SMG1P7, ASB11, ATP8A2P2, TLCD2, ZNF766, ODCP, RPS6P16, DNAAF1, HEMK1, IL10, NRDE2, ESCO1,
ZNF675, ELMOD3, STK4, NT5DC3, RPS6KA5, PANO1, SMAD2, CHFR, POLN, TNFSF14, C20orf144, KCTD19, EFCAB11, CA5A, OTUD6A, SLC26A8, NUP42, SSTR2, GPR12, ZNF8, DNAJC24, TMEM170A, ARSG, EIF4EP1, SPRYD4,
GPR82, PHKG1, INPP5B, P2RX4, EMC3-AS1, RP11-820K3.3, DAPK2, NSRP1, IRGQ, SPATA21, OPRD1, HSPA8P3, RPS6P20, AC016712.1, FAM227A, BTBD18, TEX13C, NRBF2P4, PRAM1, ORC6, SPN, MLANA, TRIM73, AC105339.1, RPP14,
FAM153A, RP11-644F5.10, DHODH, MORN3, RP11-286N22.8, METTL6, TRIM52, SVOP, MOCS3, FBXO27, PSMD9, RP11-346C16.1, CA6, RP11-52B19.10, USP8, ZNF26, TSPAN31, ARL11, RP11-483G21.3, QTRT2, SLC10A5P1, MRPS17P1, AACS, FLCN, GIPR
